regulation of c-di-GMP signaling
Escherichia coli K-12, Gene Ontology annotations

Any process that modulates the rate frequency or extent of c-di-GMP signaling.

Identifier: GO:0061940
Parent terms: is a regulation of cell communication; is a regulation of signaling
Regulates: regulates c-di-GMP signaling
Aspect: biological process
Evidence codes: IEP expression pattern

Genes annotated directly (1):
- pdeI (putative cyclic di-GMP phosphodiesterase PdeI): acts upstream of or within, IEP PMID:39689163
